Organism: Homo sapiens
Source: Probes & Drugs

Targets (11):
- FFP: biochemical pActivity 4.3
- APAF1 (apoptotic peptidase activating factor 1): biochemical pActivity 4.4
- KMT2A (lysine methyltransferase 2A): biochemical pActivity 4.5
- HTT (huntingtin): biochemical pActivity 4.45
- RORC (RAR related orphan receptor C): biochemical pActivity 4.45
- MAPT (microtubule associated protein tau): biochemical pActivity 4.55
- KDM4E (lysine demethylase 4E): biochemical pActivity 4.5
- MEN1 (menin 1): biochemical pActivity 5.65
- UBE2N (ubiquitin conjugating enzyme E2 N): biochemical pActivity 5.14
- ALDH1A1 (aldehyde dehydrogenase 1 family member A1): biochemical pActivity 4.55
- GAA (alpha glucosidase): biochemical pActivity 4.45

Compound: PD120721
